# Gmnn

Organism: Mus musculus
Source: miEAA, TransmiR Transcription factors precursor

microRNAs (2):
- mmu-mir-101c
- mmu-mir-6938
